Organism: Mus musculus
Source: miEAA, NPInter precursor

microRNAs (5):
mmu-mir-122 mmu-mir-21a mmu-mir-222 mmu-mir-27a mmu-mir-27b

microRNA set: NONMMUG020675
